Respiratory distress syndrome infant
Homo sapiens, Enrichr library Rare Diseases GeneRIF ARCHS4 Predictions

Set type: genes associated with a disease
Resource: https://www.ncbi.nlm.nih.gov/gene/about-generif

Genes (200):
A2M, ABCD1, ACOD1, ACSL1, ADGRF5, ADH1B, ADORA2A, AMPD3, ANPEP, ANXA11, AQP9, ARAP1, ARHGAP31, ARHGEF11, ARHGEF2, BCL3, C1QA, C1QC, C1RL, C1S, C2, C3, CASP5, CCR5, CCRL2,
CD163, CD274, CD4, CD40, CD68, CD93, CEBPB, CEBPD, CFB, CHMP4B, CREG1, CSRNP1, CTDSP1, CTSD, CTSH, CTSZ, CXCL16, CXCL2, CXCL3, CYP27A1, DHX58, DRAM1, EHBP1L1, EHD1, EHD4,
ELL, EMILIN2, ENG, EPAS1, EPHX1, ETS2, FCGRT, FLVCR2, FMO2, FOSL2, FTL, FURIN, GAA, GADD45B, GAK, GBP2, GK, GNAI2, GNS, GPR84, GRAMD1A, GRINA, GRN, H6PD, HCK,
HELZ2, ICAM1, IER3, IFNGR2, IL13RA1, IL15RA, IL1B, IL1RN, IL27, IL4R, IL6, IRAK2, ITPKC, KCNQ1, KHNYN, LACTB, LAMP1, LAMP3, LGALS9, LILRB2, LILRB4, LILRB5, LITAF, LRP10, MAN2B1,
MAP2K3, MAPKAPK2, METRNL, MGAT1, MMP19, MOB3C, MSC, MVP, MYO9B, NAGLU, NECTIN2, NFE2L2, NFKB1, NFKB2, NFKBIE, NINJ1, NPC2, NUCB1, OASL, OGFR, OSCAR, PARP10, PARP12, PDGFB, PFKFB3,
PIK3AP1, PIK3R5, PILRA, PIM3, PLAUR, PLEKHO2, PLXND1, PML, PNPLA6, PRKCD, PSAP, PTGS2, PTPN1, PXDC1, RAB5C, RAB7B, RELB, RIPK1, RNF19B, RRBP1, SBNO2, SDF4, SELENOP, SERPINB2, SERPING1,
SFTPB, SIGLEC1, SIRPA, SLAMF7, SLC15A3, SLC2A6, SLC34A2, SLC38A10, SLC43A2, SNX9, SOCS1, SOCS3, SOD2, SPHK1, SPSB1, SQOR, SRC, STAT3, STAT6, STK40, STOM, STX11, SUSD6, TBC1D2B, TCIRG1,
TGFBR2, TGOLN2, TICAM1, TLN1, TLR2, TMBIM1, TMEM127, TNF, TNFAIP2, TNFRSF14, TNFRSF1A, TNFRSF1B, TNIP1, TNS1, TNS3, TOM1, TRAF1, TRIM25, TRIP10, TSPAN4, TYMP, UNC93B1, VASP, ZC3H12A, ZNFX1
